Disease: alopecia
Species: Rattus norvegicus
Database: Rat Genome Database disease ontology annotations
Description: A hypotrichosis that is characterized by a loss of hair from the head or body.
Identifier: DOID:987
Synonyms: AGA1; alopecia cicatrisata; alopecia cicatrisatas; androgenetic alopecia 1; Baldness; Female Pattern Baldness
Parent terms: is a hypotrichosis; is a Anatomical Pathological Conditions
Child terms with annotated genes: alopecia universalis (3); mandibulofacial dysostosis with alopecia (1); atrichia with papular lesions (2); T-cell immunodeficiency, congenital alopecia, and nail dystrophy (1); autosomal recessive cerebral arteriopathy with subcortical infarcts and leukoencephalopathy 2 (1); alopecia-mental retardation syndrome (3); frontonasal dysplasia 2 (1); hypotrichosis 7 (1); dermatopathia pigmentosa reticularis (1); hypotrichosis-lymphedema-telangiectasia-renal defect syndrome (1); loose anagen hair syndrome (2); alopecia, neurologic defects, and endocrinopathy syndrome (1); GAPO syndrome (1); Woodhouse-Sakati syndrome (1); Urban Schosser Spohn Syndrome (1); Macrocephaly, Alopecia, Cutis Laxa, and Scoliosis (1); IFAP Syndrome (3); Cutaneous Telangiectasia and Cancer Syndrome, Familial (1); Neurodevelopmental Disorder with Alopecia and Brain Abnormalities (1); GROWTH RESTRICTION, HYPOPLASTIC KIDNEYS, ALOPECIA, AND DISTINCTIVE FACIES (1); Alopecia Congenita Keratosis Palmoplantaris (1); Central Centrifugal Cicatricial Alopecia (1); ichthyosis, leukocyte vacuoles, alopecia, and sclerosing cholangitis (1); Cancer, Alopecia, Pigment Dyscrasia, Onychodystrophy, and Keratoderma (1); alopecia areata (36)
Evidence codes: IAGP association of genotype and phenotype; ISO sequence orthology; ISS sequence or structural similarity

Genes annotated directly (46):
- Opa1 (OPA1, mitochondrial dynamin like GTPase): ISO from ClinVar PMID:25741868
- Srd5a2 (steroid 5 alpha-reductase 2): ISO from CTD PMID:17136762
- Abcc2 (ATP binding cassette subfamily C member 2): ISO from CTD PMID:18381794
- Ar (androgen receptor): ISO from CTD PMID:15902657
- Mthfr (methylenetetrahydrofolate reductase): ISO from CTD PMID:18381794
- Mlph (melanophilin): ISO from OMIA PMID:11887392
- Crh (corticotropin releasing hormone): ISO from CTD PMID:21359208
- Col17a1 (collagen type XVII alpha 1 chain): ISO from ClinVar PMID:25741868
- Rhoa (ras homolog family member A): ISO from CTD PMID:31570889
- Zdhhc13 (zDHHC palmitoyltransferase 13): ISO from CTD PMID:20548961
- Uba2 (ubiquitin-like modifier activating enzyme 2): ISO from ClinVar PMID:25741868
- Supv3l1 (Suv3 like RNA helicase): ISO from CTD PMID:19145458
- Esr2 (estrogen receptor 2): susceptibility, ISO PMID:22014031
- Plcd1 (phospholipase C, delta 1): ISO PMID:12805213
- Far2 (fatty acyl CoA reductase 2): ISS from MouseDO
- Parp1 (poly (ADP-ribose) polymerase 1): ISO from CTD PMID:20561897
- Tp63 (tumor protein p63): ISO from ClinVar PMID:10535733
- Hr (HR, lysine demethylase and nuclear receptor corepressor): ISO from CTD PMID:16455232; ISO from ClinVar PMID:25741868; ISO PMID:9736769
- Tnxb (tenascin XB): ISO from ClinVar PMID:25741868
- Tpmt (thiopurine S-methyltransferase): ISO PMID:24322830
- Tnfrsf10b (TNF receptor superfamily member 10b): ISO from CTD PMID:19652058
- Cdsn (corneodesmosin): ISO PMID:12754508
- Igf1 (insulin-like growth factor 1): ISO PMID:10827403; ISO PMID:24499417
- Ppt1 (palmitoyl-protein thioesterase 1): ISO from ClinVar PMID:17576681
- Trpv3 (transient receptor potential cation channel, subfamily V, member 3): IAGP PMID:16858425
- RT1-CE13 (RT1 class I, locus CE13): ISO PMID:7573371
- Notch1 (notch receptor 1): ISO from ClinVar PMID:16025100
- Krt71<Rex>: IAGP PMID:20179389
- Bdnf (brain-derived neurotrophic factor): ISO PMID:21729031
- Tnfaip3 (TNF alpha induced protein 3): ISO from ClinVar PMID:25741868
- Dsp (desmoplakin): ISO from ClinVar PMID:25741868
- Puf60 (poly-U binding splicing factor 60): ISO from ClinVar PMID:25741868
- Pstpip1 (proline-serine-threonine phosphatase-interacting protein 1): ISO from ClinVar PMID:28492532
- Prss8 (serine protease 8): IAGP PMID:20201958
- Brd4 (bromodomain containing 4): ISO from CTD PMID:25242322
- Dok7 (docking protein 7): ISO from ClinVar PMID:16794080
- Vdr (vitamin D receptor): ISO from ClinVar PMID:11564167; ISO PMID:11713240; ISO from CTD PMID:1338926
- Krt71 (keratin 71): IAGP PMID:20179389
- Dsg4 (desmoglein 4): IAGP PMID:15617564
- Foxn1 (forkhead box N1): ISO PMID:10206641
- Myo1e (myosin IE): ISO from ClinVar PMID:28492532
- Zfp36 (zinc finger protein 36): ISO from CTD PMID:15944294
- Prkar1a (protein kinase cAMP-dependent type I regulatory subunit alpha): ISO from CTD PMID:29367455
- Pkp1 (plakophilin 1): ISO from ClinVar PMID:25741868
- Cav1 (caveolin 1): ISO from ClinVar PMID:25741868
- Krt9 (keratin 9): ISO from ClinVar PMID:22262370

Genes annotated directly: ISO from ClinVar (5):
Hecw2 Arid1b Sash1 Foxc1 Smarcd1

Shown not to apply (1):
- Esr2 : no association, ISO PMID:22509838

Further genes annotated to more specific terms (61):
- Ahsg (alpha-2-HS-glycoprotein)
- Alx4 (ALX homeobox 4)
- Antxr1 (ANTXR cell adhesion molecule 1)
- Asxl3 (ASXL transcriptional regulator 3)
- Atp1a3 (ATPase Na+/K+ transporting subunit alpha 3)
- Atr (ATR checkpoint kinase)
- Cchcr1 (coiled-coil alpha-helical rod protein 1)
- Cd3g (CD3 gamma subunit of T-cell receptor complex)
- Cldn1 (claudin 1)
- Cnot1 (CCR4-NOT transcription complex, subunit 1)
- Ctla4 (cytotoxic T-lymphocyte-associated protein 4)
- Cxcl10 (C-X-C motif chemokine ligand 10)
- Cxcl9 (C-X-C motif chemokine ligand 9)
- Cxcr3 (C-X-C motif chemokine receptor 3)
- Dcaf17 (DDB1 and CUL4 associated factor 17)
- Dnmt1 (DNA methyltransferase 1)
- Ednra (endothelin receptor type A)
- Ehmt2 (euchromatic histone lysine methyltransferase 2)
- Ghsr (growth hormone secretagogue receptor)
- Gja1 (gap junction protein, alpha 1)
- Gjb2 (gap junction protein, beta 2)
- Hdac1 (histone deacetylase 1)
- Hdac2 (histone deacetylase 2)
- Hdac7 (histone deacetylase 7)
- Htra1 (HtrA serine peptidase 1)
- Ikzf4 (IKAROS family zinc finger 4)
- Il18 (interleukin 18)
- Il1rn (interleukin 1 receptor antagonist)
- Il2 (interleukin 2)
- Il2ra (interleukin 2 receptor subunit alpha)
- Il4 (interleukin 4)
- Kdm1a (lysine demethylase 1A)
- Kdm4a (lysine demethylase 4A)
- Kdm4b (lysine demethylase 4B)
- Kdm4c (lysine demethylase 4C)
- Kdm5a (lysine demethylase 5A)
- Krt14 (keratin 14)
- Liph (lipase H)
- Lss (lanosterol synthase)
- Mbtps2 (membrane-bound transcription factor peptidase, site 2)
- Mx1 (MX dynamin like GTPase 1)
- Nfkb1 (nuclear factor kappa B subunit 1)
- Notch4 (notch receptor 4)
- Odc1 (ornithine decarboxylase 1)
- Padi3 (peptidyl arginine deiminase 3)
- Ppp1cb (protein phosphatase 1 catalytic subunit beta)
- Prdx5 (peroxiredoxin 5)
- Ptpn22 (protein tyrosine phosphatase, non-receptor type 22)
- Rbm28 (RNA binding motif protein 28)
- Rin2 (Ras and Rab interactor 2)
- Rnu6atac (RNA, U6atac small nuclear)
- RT1-Ba (RT1 class II, locus Ba)
- RT1-Bb (RT1 class II, locus Bb)
- Shoc2 (SHOC2 leucine-rich repeat scaffold protein)
- Slc6a8 (solute carrier family 6 member 8)
- Sox18 (SRY-box transcription factor 18)
- Srebf1 (sterol regulatory element binding transcription factor 1)
- Stx17 (syntaxin 17)
- Trps1 (transcriptional repressor GATA binding 1)
- Ugp2 (UDP-glucose pyrophosphorylase 2)
- Zpr1 (ZPR1 zinc finger)
